GO term: U2 snRNA 3'-end processing
Species: Canis lupus familiaris
Database: Gene Ontology annotations
Description: Any process involved in forming the mature 3' end of a U2 snRNA molecule.
Identifier: GO:0034474
Synonyms: U2 snRNA 3' end processing
Parent terms: is a snRNA 3'-end processing
Aspect: biological process
Evidence codes: IEA electronic annotation

Genes annotated directly (1):
- INTS1 (integrator complex subunit 1): involved in, IEA
